Morbilliform Drug Reaction
Homo sapiens, Harmonizome dataset DisGeNET Gene-Disease Associations

Link: https://www.disgenet.org/browser/0/1/0/C0406537
Set type: disease
Association: gene-disease associations curated from genetic association studies
Measurement: genetic association by data aggregation from genome-wide association and other genetic association studies

Genes (24):
ALOX5, APOA1, APOC2, APOC3, C4B, CYP1A1, CYP2E1, FCER1A, HLA-B, HLA-DPB1, HLA-DQB1, IFNG, IL17A, IL18, IL2, IL4, IL5, KNG1, MPO, MTHFR, RELA, TAC1, TNF, TTR
